Organism: Xenopus tropicalis
Source: Gene Ontology annotations
Aspect: biological process
Evidence codes: IBA biological aspect of ancestor; ISS sequence or structural similarity

Genes annotated directly (3):
- tgfbr3: involved in, IBA
- glg1 (golgi glycoprotein 1): involved in, IBA
- znf703 (zinc finger protein 703): acts upstream of or within, ISS

Further genes annotated to more specific terms (11):
pmepa1, strap, ldlrad4, bcl9l, flcn, rnf111, cited2, skil, usp15, ski, bambi

GO term: regulation of transforming growth factor beta receptor signaling pathway
Any process that modulates the frequency, rate or extent of activity of any TGF-beta receptor signaling pathway.
Identifier: GO:0017015
Synonyms: regulation of TGF-beta receptor signaling pathway; regulation of TGFbeta receptor signaling pathway; regulation of transforming growth factor beta receptor signalling pathway
Parent terms: is a regulation of transmembrane receptor protein serine/threonine kinase signaling pathway; is a regulation of cellular response to transforming growth factor beta stimulus
Regulates: regulates transforming growth factor beta receptor signaling pathway
Child terms with annotated genes: positive regulation of transforming growth factor beta receptor signaling pathway (3); negative regulation of transforming growth factor beta receptor signaling pathway (8)
